Organism: Homo sapiens
Source: LncTarD

Positively regulated targets (1):
- MUC1-C: Malignant glioma, ceRNA(miR-194), cell proliferation(+);cell invasion(+);cancer progression(+); PMID 31132669

Negatively regulated targets (1):
- MIR625 (microRNA 625): Acute myeloid leukemia, sponge, WNT/beta-catenin signaling pathway(+);cell proliferation(+);cell metastasis(+);apoptosis process(-); PMID 32423818

Regulator (lncRNA or gene): ZNF407-AS1 (ZNF407 antisense RNA 1)
